Organism: Drosophila melanogaster
Source: Gene Ontology annotations
Aspect: biological process
Evidence codes: IBA biological aspect of ancestor; IDA direct assay; IEA electronic annotation; NAS non-traceable author statement

Genes annotated directly (7):
- PolD2 (DNA polymerase delta subunit 2): involved in, NAS PMID:31933406
- PolD3 (DNA polymerase delta subunit 3): involved in, NAS PMID:31933406
- PolE2 (DNA polymerase epsilon subunit 2): involved in, IBA
- PolH (DNA polymerase eta): involved in, IBA
- PolZ1 (DNA polymerase zeta subunit 1): involved in, NAS PMID:31933406
- PolZ2 (DNA polymerase zeta subunit 2): involved in, NAS PMID:31933406
- Rev1 (DNA polymerase Rev1): involved in, IEA; IBA

Shown not to apply (1):
- PolZ1 : involved in, IDA PMID:15175013

Complexes and other annotated entities (1):
- DNA polymerase zeta complex: involved in, NAS PMID:31933406

GO term: error-prone translesion synthesis
The conversion of DNA-damage induced single-stranded gaps into large molecular weight DNA after replication by using a specialized DNA polymerase or replication complex to insert a defined nucleotide across the lesion. This process does not remove the replication-blocking lesions and causes an increase in the endogenous mutation level. For example, in E. coli, a low fidelity DNA polymerase, pol V, copies lesions that block replication fork progress. This produces mutations specifically targeted to DNA template damage sites, but it can also produce mutations at undamaged sites.
Identifier: GO:0042276
Synonyms: mutagenic PRR
Parent terms: is a translesion synthesis
